microRNA set: glutamate metabolic process (GO:0006536)
Species: Rattus norvegicus
Database: miEAA, GO Annotations indirect mature

microRNAs (2):
rno-miR-133a-3p, rno-miR-1-3p
